# regulation of pseudopodium assembly

Organism: Caenorhabditis elegans
Source: Gene Ontology annotations
Aspect: biological process
Evidence codes: IEA electronic annotation; IGI genetic interaction

Any process that modulates the frequency, rate or extent of the assembly of pseudopodia.

Genes annotated directly (2):
- gsp-3 (Serine/threonine-protein phosphatase PP1-gamma): involved in, IGI with gsp-4 PMID:22042574; IEA
- gsp-4 (Serine/threonine-protein phosphatase PP1-delta): involved in, IGI with gsp-3 PMID:22042574; IEA

Genes annotated directly: involved in, IEA (6):
- C09H5.7 (Serine/threonine-protein phosphatase)
- F25B3.4 (Serine/threonine-protein phosphatase)
- F52H3.6 (Serine/threonine-protein phosphatase)
- pph-1 (Serine/threonine-protein phosphatase)
- T16G12.7 (Serine/threonine-protein phosphatase)
- ZK354.9 (Serine/threonine-protein phosphatase)

Identifier: GO:0031272
Parent terms: is a regulation of plasma membrane bounded cell projection assembly
Regulates: regulates pseudopodium assembly
